Organism: Homo sapiens
Source: DSigDB
Evidence: text mining of abstracts

Genes named with it (1):
- ALB (albumin): PMID 24843653, 21164498, 22718810, 21637969, 21654755, 23535223

Compound: Azelnidipine
